Relations of Homo sapiens PMEPA1 in MSigDB transcription factor motif sets, through Pathway Commons

PMEPA1 has its expression controlled by ATF2; ESRRA; GTF2A1; GTF2A2; HNF4A; LEF1; MEF2A; NFIL3; PDX1; SMAD1; SP1; TBP; TCF3; VSX1.